# negative regulation of mesenchymal cell apoptotic process

Organism: Canis lupus familiaris
Source: Gene Ontology annotations
Aspect: biological process
Evidence codes: IEA electronic annotation

Any process that stops, prevents or reduces the frequency, rate or extent of mesenchymal cell apoptotic process.

Genes annotated directly (1):
- POU3F4 (POU class 3 homeobox 4): involved in, IEA

Identifier: GO:2001054
Parent terms: is a negative regulation of apoptotic process; is a regulation of mesenchymal cell apoptotic process
Regulates: negatively regulates mesenchymal cell apoptotic process
